Set: JURKAT (part 1 of 2)
Species: Homo sapiens
Database: Harmonizome dataset COSMIC Cell Line Gene Mutation Profiles
Description: Human T cell leukemia, established from the peripheral blood of a 14-year-old boy with acute lymphoblastic leukemia (ALL) at first relapse in 1976; often this cell line is called JM (JURKAT and JM are derived from the same patient and are sister clones), occasionally JM may be a subclone with somewhat divergent features. (BRENDA Tissue and Enzyme Source Ontology, BTO_0000661)
Set type: cell line
Association: gene-cell line associations by mutation of gene in cell line
Measurement: gene mutation by data aggregation

Genes (5217):
AZIN1, ODF2, CAMSAP3, ACO2, MCTP1, PPP2CA, MAP3K14, ENTPD4, MTARC2, IQCN, OR4Q3, ADCK1, ZNF219, SLC30A1, EIF2AK4, RAP1A, PDZRN4, NLRX1, GAS2L2, CAPN11, IL32, PKLR, HLA-DPA1, PI4KB, HSF2,
MNAT1, AARSD1, ADGRG4, KRTAP10-6, MYH15, IGFLR1, S100A6, ITPRID2, CCNJL, ACADS, ATG4D, IDI2, ATXN10, MAN2B1, PLAU, MAK, HINFP, SAMM50, ZNF354B, NDUFB10, FGD3, YIPF2, EEF1D, ADCY3, ZNF587B,
FLT3, PODXL, ANKS1A, MFN2, NUP93, XPO7, MUM1, ZMYM4, CD19, LIPC, KBTBD2, RIPK2, MVD, TXNRD2, CDK11A, CD72, RGS10, CCNB3, GNMT, RTEL1, ZNRF1, SETD1A, DMKN, LRRC53, ZNF586,
PCDHGB4, IL23R, LMNB2, ADGRG6, ALOX5, KIF26A, TRIO, CHKA, IGLON5, CDH8, CDH23, GJC1, SRRM1, CLSTN1, MCM3AP, OR5B21, CDYL2, KRTAP13-4, ITGAD, CHST15, LCT, CLUL1, PLEKHG4B, ARHGDIG, KCNA4,
L3MBTL2, ARHGEF15, COL18A1, TNRC6C, RIPOR1, SAMD15, UBE2E3, ZSWIM3, NCOA2, PINK1, DAZAP1, SLC26A3, ENDOU, KCTD2, NIPSNAP2, FGD5, RAB5B, MANSC1, SREBF1, STAC3, XIRP2, NRG1, CLMN, DNAJC7, CEP126,
ZNF813, TK1, SHCBP1, LTF, USP51, FAM117B, MEGF10, SLC27A1, BCOR, RLN3, SYTL1, TRPV3, NCDN, TACR1, SUN2, ACTR5, DPYSL5, EFCAB6, PJA1, OXSM, DPH3P1, ROBO1, CLIC1, HORMAD2, SEZ6L,
SRSF10, NLGN1, SF1, TCP10L2, N4BP2L2, LPCAT3, ZBTB46, SAMD7, CAMK2G, CTNND1, RALGAPA2, RNF41, DDX10, NCOA4, TOP3B, DPP9, STAT5A, SCAMP3, MED29, PSMD3, PAX2, IQSEC3, HAX1, CCDC102A, STAT3,
GATAD2A, CFHR5, FKBP8, TLE3, TAS1R2, GPS2, HNRNPA1, AXL, UBE4B, KCTD19, MDK, POLR2A, MRPL14, RASL12, BDP1, ERBB2, SPRED1, SCN5A, DHRS9, OFD1, SPTBN2, LZTR1, BCAS1, PRPS1L1, EDC4,
UGT2B15, ZNF410, CACNA1E, ADAMTS15, GALNT2, NR1D1, CSF3, SLC34A1, TTC16, ETFB, PRPF40A, CCRL2, FRS3, COA7, TAPT1, NUP37, CALHM1, GRK1, HR, RASA2, ZACN, TUBB, ITGA9, AHSG, MYO7B,
NYNRIN, ESRRA, MTCH2, SERPINA7, CACNA1I, SIPA1L3, MLLT3, IRX6, OSBP2, SFMBT1, PCOLCE, ZNF418, JPH1, SLC12A6, WWP1, TRIP12, PTP4A3, TNN, SIN3A, TMEM105, NPAS2, DNAH6, STXBP1, FBXO33, STRN4,
MEIS1, OR10A3, ABCB6, SLC35D3, XPNPEP2, ADNP2, ABCG8, EMC9, WFS1, RGMB, C8G, NUP54, CDC20B, ZNF747, SLC25A44, BCORL1, AHNAK, SURF4, ASIC1, NGB, MORC1, ZNF320, KPNA6, ZNF77, KIF21A,
SH2D3C, CDKN1A, MARCHF4, MGAT3, KIF1B, MXD1, RANGAP1, TMPRSS11A, DIDO1, HMGB2, NUP98, WWP2, RTN4, EEPD1, CR1, SHISA4, SCUBE1, RIMBP2, AK8, ANKRD26, TRIP11, MYOF, ARL2, FLVCR2, SLC45A1,
HMGCL, BEND7, PCDHB18P, SEPTIN8, GNPNAT1, SLC39A7, ZNF69, UGP2, NAPA, KCNE5, OR10K2, ARSJ, ZNF488, NPAS4, CDK5RAP1, MSL1, CD84, TAL1, SPIRE2, PLA2G6, SPIB, TNRC6B, P4HB, TOP1, ACTR2,
UBXN1, CDH12, IL22RA1, PCDHA8, HMGCLL1, LONP2, CRTC2, N4BP2, PREX1, RNF20, UGGT1, TCHP, VARS1, CWC22, PEX14, PPP1R1A, ZNF518A, BRD4, HCLS1, IMPDH1, RGS3, TMEM45B, ZSCAN10, TRIM45, BRAF,
MFAP5, FBN3, CXCR1, SPANXD, MACROH2A1, ZNF785, ARHGAP4, DHH, GMNC, LAMB4, CLEC16A, EPPK1, SMOC1, LILRA4, TRMT1, TEX14, SEPTIN4, KRT37, ZNF45, GNB2, GRM8, LRRC61, RP1L1, PSD, CACNG7,
CACNA2D2, DBH, ZNF598, KIF4A, HKDC1, TTC31, TAX1BP1, ZNF436, RHOH, PPP1R15B, GUCY2F, SPINK8, ATP8B3, GABRB3, BEST3, SLC1A4, HOXA5, SLC25A25, RNF151, GLI2, SNX8, HPSE2, RIOK2, KIAA1549, MAPKBP1,
IGFBP2, APC2, OR9G1, SDK2, GABRB1, TBC1D31, FAM124B, FOXH1, AIMP2, STIP1, BUD31, LZTS3, THBS1, DPYSL2, GYG2, PPARGC1B, GALNT1, AIP, CDCA2, GRIN3B, ZBP1, PPP1R26, UBE2QL1, HTR1E, SLC12A5,
OAZ3, SRMS, NODAL, BCL7C, AK1, PNMA2, DISP2, NSMCE1, PDZD4, DGKI, KCNJ5, SCAF8, DDN, CD276, CSPP1, ILF3, PKN1, MINK1, USP21, BTBD19, TBC1D5, MAML2, ACAP1, TFAP2C, NDUFA13,
ZNF641, LINGO2, ABAT, RIMS4, DENND4B, DOCK3, MIB2, GPR183, DEF8, SLC15A3, ECE2, PCDHA2, BBOX1, TSPYL2, AP1G1, TM7SF3, ZBTB34, MAGEA1, TOMM34, WDR83, SUN1, IL17D, TRAF7, SKIC8, ERBB4,
UPB1, KRT7, PLIN3, SLC4A9, SLAMF1, CDC42, MYRIP, EEF2, TRIM71, CANX, AP4M1, EIF3C, TUSC3, ASIP, CFAP43, L1CAM, FGFR1, DNAH14, BRWD1, LYSMD4, RBMX, NCEH1, GGA1, TECPR1, ATG14,
WDR24, SLC6A8, TBX4, SLC32A1, OR7A5, MAPK15, MYPN, PCGF5, PLOD1, MICAL3, SLC5A6, MRPL18, UCKL1, PCDHB4, HHAT, CD6, TRIM5, UQCRC1, MAN2A1, OSGEP, AP2A1, MTBP, QSOX1, PHC1P1, LAT,
GTSE1, FGF22, DTX2, USP4, REL, TENM2, MCOLN1, RUNX3, PYGM, TXNRD3, PTGS2, VEGFB, TRUB2, PCNX2, EFL1, COL5A1, EIF4G3, RTKN2, LLGL2, EVI5L, ZNF835, MYH6, UGGT2, MOB3A, CTTN,
LRRC56, DST, MMP25, USHBP1, CMIP, RXRA, CISH, APCDD1, PLD1, UGT1A3, MCM8, STX6, GGA2, CTSB, CD164L2, IL36R, KRT34, TMEM222, CXCR2, SYCP2L, SH3BP2, CACNG3, PPARG, DARS2, INTS1,
PDZD2, ADPRH, DCLK2, GUK1, ERMN, CES3, MYO18B, ACIN1, MAP4K5, FAM53A, CYP27A1, HTR7, EFCAB14, GORASP1, HPS6, MAN2A2, EDARADD, PCNX1, TOX4, MYPOP, CCDC73, GUCY2C, KDM4B, MEP1A, CKAP5,
MN1, HHATL, BRSK2, MFRP, FAM171A1, CPNE7, ERN2, LPIN1, KIF15, POLR1A, NHSL3, USPL1, ETFBKMT, CELSR2, NDE1, DIS3L, ZNF443, ZNF550, LAP3, LRRCC1, ICAM3, NAXD, KCNK10, CUL7, ABRAXAS2,
EPHA2, DHDDS, DDX20, ADAMTS10, DPP3, KIFC1, CATSPERT, SRRM3, TMCO4, ABCC6, ENTREP3, ZFP1, CCDC33, SH3GLB2, HRC, PARP6, DNM2, GLE1, KIR3DL3, SUPT5H, LRIT3, HIPK1, ARL4C, KIF18A, DENND5B,
PYROXD1, LRRC4C, GRIP2, ALPI, RNF40, TCF7, ZNF132, RFX8, LILRA5, OAT, TNR, TSC22D1, SYNCRIP, EVI5, AKAP13, CDH2, E4F1, SMG6, ZFP3, KCNJ11, GPR3, CHRNE, ILDR1, MASP2, ZSCAN4,
PSMA6, ARID1A, ARHGEF3, PEG3, PCED1A, RSL1D1, ADCY6, PIGZ, AP1M2, SOAT2, FAM3B, SCNN1B, CYP4F22, HDAC5, ANK2, IPO8, CRP, ASXL1, INO80D, MEPCE, DPY19L3, SMPDL3B, KNTC1, CSKMT, GJD2,
RPUSD3, HSP90AA1, GRID2, GAL3ST4, ATF4, SLC4A8, VWA5B2, DUOX2, PTPRF, GPR107, DCLRE1A, MATN2, ADAM22, PEX16, MAST2, MBNL1, VANGL2, GABBR2, MYH13, INTS2, CBFA2T3, SDC2, ELOVL2, GTF2IRD2B, TMC4,
CRTAC1, CBX8, MAP3K20, UPF1, VPS18, RAC1, FREM1, NOP2, ADAT1, SOS1, TMEM175, SEC16A, LY6G5B, NRROS, ARHGEF10, ZNF197, PTGFRN, TBX6, TYSND1, TEAD2, ACTG1, BAIAP3, DHX40, ATP2A3, ZNF875,
FES, PGM2L1, BMP1, PCYT2, MYO9A, PCBD2, CEP162, ASPSCR1, SENP6, TAPBP, PENK, NUDC, NLGN3, PGBD4, ZNF839, MAP3K6, TMEM127, PHF12, RFPL2, CATSPER1, MAP4, CPSF6, ATP4A, NAXE, H3-3B,
HAUS5, SLC25A19, CATSPERB, SPATA6, MUC17, RUSC1, ST14, NCAPG2, EIF2AK2, NEB, MUC19, ELP5, FEZF2, P2RX2, ABCD1, WDR7, SLC39A13, MLST8, GLIS2, GBA2, WDR37, FAM234B, POLR3E, TLE4, CTSF,
RNF207, GPR174, SCNN1D, AKAP1, GPR68, MARCHF10, HEXB, MUC4, NPW, TBC1D10C, TBCC, KCNK18, ZNF782, INTS5, NCKAP5L, UBR3, THAP4, IL1RAPL1, ZC3HAV1, SYT12, IFNAR2, PIAS1, PKD1L1, ACOX1, FAM8A1,
GBP3, MIPEP, RIMBP3, CPAMD8, MDN1, AP2B1, IQGAP3, A4GALT, POLH, CLEC4C, BRCA1, TATDN2, SH2D7, NAV2, SERPINF2, SEMA6C, ARID5A, FBXO46, CHD2, FLNC, CCR9, AUH, SBK1, TMEM52, ATG16L1,
KCTD11, TXNRD1, PHTF2, HS3ST2, TAB2, PHF3, ZNF814, ZCWPW1, GRIN2D, ZNF507, DSG2, ABCC2, GNL2, LYST, TRAPPC9, UGT1A1, RAPGEFL1, GFM2, RGL4, CKS1B, NUDT22, NLRP1, KIF3C, NDUFS1, KCNJ12,
TTF2, PTEN, BLK, ISY1, PHRF1, MYH4, ACAT2, RNPC3, CAMKV, FSD2, DDX43, JUND, AQP2, DDX24, TTF1, ANAPC4, TAGAP, DCAF6, POLN, STAB1, CASTOR1, TYROBP, TRAIP, RNASE10, TTBK2,
LOXL1, OR4K13, ZNF862, RAB19, PKDREJ, POLR1D, TOGARAM2, PALM2AKAP2, CPT1B, TESMIN, PARD3B, MME, GRM1, BCL2L10, FAR2, IQCH, CREG2, SPN, TMEM108, LIMD1, CFAP57, OSBPL7, PRMT1, ZNF521, DBN1,
ULK1, AURKAIP1, WNT6, F2, BCKDHB, MMP13, MROH1, TNRC18, EPG5, RELN, PGS1, HOOK1, TMPRSS13, FAM81A, APAF1, GOLGA1, MTFR2, LRCH3, PRKDC, CIRBP, SEMA5A, MARS1, EGFL8, DGKZ, PRAMEF2,
AMIGO1, ADRA2B, KRT24, SPTBN1, ITIH4, PCYT1B, ZBTB22, TAOK2, ZDHHC20, TNXB, CHD3, CIITA, TMEM234, INSR, LGALS2, PHKA1, MBOAT2, DDI2, COL23A1, TTLL8, GLUD2, FBF1, EFEMP1, BRF2, NIPAL3,
BAZ1B, AKT1, RHBDF2, MDGA1, NACC1, CEACAM8, MLEC, HOOK2, PAPOLG, SRPK3, NEUROG3, ZNF205, TPRG1L, IFFO1, ARHGAP40, ZNF764, SPG7, SHPRH, GALR1, ANK3, DDX21, PRRC2A, HBG2, ATF6B, RASSF2,
PTK2B, ART1, SMARCA4, ZXDC, TNKS2, FBXL7, PRPF6, ELAC2, UNC5A, ATP13A1, SNCB, ZNF490, ASB16, GCN1, ZNF257, EPHX2, POMGNT1, LRRC4B, ZNG1A, TAF6L, SLC22A6, ZSCAN22, DDX17, AOC2, RAE1,
ZNF573, PDSS2, CIZ1, ITGA3, FYCO1, ERAP1, OR5AR1, ACTG2, NDST4, SLC6A3, ITGA11, RAD21L1, APLP1, ZNF71, GMPS, IFITM1, SSC5D, SLC7A8, FZD7, TMEM151A, OCA2, CLPTM1L, ZNF812P, PCGF3, HCN2,
ALG1, C2CD2, PNMA8B, GIT1, ZNF695, JAG2, RHPN1, LSG1, EEFSEC, CYP11A1, CYFIP2, PPP2R5E, GFRA2, ADAM7, ZBTB7A, ATP6V1H, EZH1, CTRC, PHLDB2, HSPB9, CACHD1, SOBP, IFNG, PEAK1, SNX16,
PLEKHG2, ESF1, MIOS, PLXNA1, TP53BP1, UHRF1, SAMD4B, CALHM5, COL19A1, KLK9, AOX1, PRMT7, EPHA6, OLFML2A, PPP4R1L, TSC1, OR4C15, SF3B2, PHF20, NICN1, SLFN11, NUMA1, GNS, ADAMTS12, DNAJB12,
CHST8, GPR179, GBE1, GALNT15, RAD50, TPT1, RASSF5, IDH3G, LPO, GANC, TRIP10, CSNK2B, PLEKHN1, SLC37A3, EVC2, NDUFV1, AKNAD1, NDUFV3, CHST6, ARAP1, CNNM4, ZER1, CDH18, HPR, MIOX,
CDK5R1, FLNB, NEK8, ARFGEF2, GFPT1, LAMTOR2, TKT, SEMA7A, FAT2, TRIM41, H1-6, NOMO3, FMNL3, TRPV4, KRTAP1-5, ARHGAP25, TP53AIP1, EIF3A, CYTH4, CREB3L3, SLC22A2, METAP1D, ADAT3, ROCK1, TSC22D2,
IFIH1, MYH11, FGFR1OP2, SLC44A4, DOCK5, TERT, CTDP1, CMTM1, TMEM192, VEZT, HDLBP, DOCK2, SEMA4G, DNAH11, TGFBR1, PKHD1, ZSWIM5, MUC12, GAL3ST3, BSX, SCN9A, INTS3, SMARCC2, OR6B3, RFX6,
PIK3CD, NCAPD2, COL4A4, PCNX3, ADGB, CNGA3, CDCA4, SVIL, DDX28, PCYOX1, TIMM44, NKTR, IP6K3, CCDC40, TCF3, GSTM5, GRIN3A, ZNF195, ANKRD10, GFUS, NFE2L1, PTPN23, PLA2G15, PATJ, KDM3B,
CCDC144A, LRRC8E, ADGRG7, POLR3K, PTCH2, GNAI2, DDX4, RFWD3, TRPC4, SLC12A1, BCAM, SLC7A5, CCDC141, RFNG, ABCG4, DLST, SLC26A6, SPINK14, RAPGEF1, GOLGA2, SUPT6H, EPHB6, ARSG, FANCA, TOP2B,
ESRP1, MRPL10, GRID1, DHRS4L2, SART3, DEPDC1B, HBS1L, RGS11, PCDHAC2, TMEM130, LNX2, ELOA, CCDC146, PUM1, STK17B, KATNA1, INPP5B, SPAG16, NRXN2, AQP4, LRBA, ACP5, SATB2, FCGBP, RAPSN,
ZKSCAN8, ATP5PB, BUB1, TPR, OR52K2, PCDHGA5, PLEC, IKZF2, UGT3A2, GGT7, RUVBL1, RAB11B, SECTM1, SYT16, GADD45G, MMEL1, DPEP1, POSTN, MECP2, HPD, LRP2, NOLC1, FBXW7, TRIP6, AK3,
PODN, FADS2, TRIM43, FRMD3, PGM2, VSIG2, ANKDD1A, ARHGEF38, ZNF808, TNFRSF11B, SLC50A1, OR7A2P, MFHAS1, GCK, PTGDR2, SIPA1, RNF128, PPP2R5D, AHCYL1, DMTN, MIDN, PARVB, GLB1L3, TSLIG3B, NBEA,
NR4A1, MCM9, CNDP1, KIF22, TAAR6, RIPK4, KAT6B, CASKIN1, NOS3, SEMA6D, IQCJ-SCHIP1, SLC26A9, CTSW, RASGRP1, KIF7, ASCC2, CRAT, YTHDF2, ARID5B, ZCCHC4, YWHAH, GJA1, CALHM2, PMEL, ITGA6,
ABCF1, TCF25, LMAN1L, B4GALNT4, LARS2, FASTK, ITPRIPL2, NUP107, GOLGA6C, COL11A2, IGF2BP1, PTPN7, AMN, KCNE4, MUSTN1, SCAND3, GABPA, VWA1, SLC7A11, TFR2, ACAP3, RHOA, TRIM8, PROX1, NEU4,
ALG12, ZNF442, NLRP6, TMEM220, DNAJC17, ABCB5, SCN8A, PLEKHA8, GABRR2, NAPB, ITIH1, ZNF117, NPR2, VPS4A, ZBED4, SGSM3, WFIKKN2, NAPEPLD, EYA2, SP4, VPS16, KIR2DL4, NFASC, ADAMTS19, UBAP2,
EXTL1, SEC14L2, BAZ2A, MAML1, COX10, MRGPRX1, ZDHHC11, TNS2, TPCN2, PGBD5, DES, ZMPSTE24, FOXR1, SEMA6A, PC, RALGPS2, ZNF792, COQ4, COX17, ZC3H4, PCCA, NKD2, CAPN9, KLHDC10, PDE3B,
IL17RC, SLC8A3, DMXL1, BAHD1, RHBDL3, SULT1C3, NOC2L, SACK1C, SLC45A4, LAT2, ADGRE2, CHI3L2, ACAN, TMBIM1, DNM1, MAFB, CLPTM1, PALM3, EPHB4, KLHL40, MECR, CCR8, PI16, PRSS21, PPP2R2A,
SPTAN1, GALNT9, MYT1L, ADGRB1, RHOB, IKZF3, APBB1, NXPH3, CAST, PIK3C2B, OR56B1, GFRA1, ADAT2, FCGR1BP, ARHGAP35, PRPH2, DSG1, LMCD1, ADGRF4, PRDM9, SUZ12, KRI1, ZNF250, NEURL4, CTU2,
EIF5B, CNTN6, FLAD1, SDK1, PTPRM, ALS2CL, PAN2, TRPM4, CRKL, SNRNP27, TENT5A, DLGAP3, TTLL10, COPE, ZNF680, DNAH10, SEMA4B, SLC22A3, MMP20, XPO5, EIF5A, ECI1, TRIM17, ATAD5, MOCS1,
UGT1A6, TMEM45A, GDF9, SLCO4C1, LIME1, PSMD4, BTBD16, PKM, NDST2, SLU7, LCN2, AFG3L2, SGTA, TGFBRAP1, RCBTB2, ESYT3, SFXN4, SAMHD1, CACNA1F, NARS1, CEL, ECT2L, JUNB, UBN1, ASGR1,
SH3GL1, ALDH1A1, SMG8, WDR81, DHX57, RIN3, TSSK1B, CNST, LTBP3, DAAM1, ABHD16B, TMEM131L, SINHCAF, RTN3, TAF1C, POLE, PDE6G, OR52K1, ARFGEF3, AKAP8, SCRN2, AP1B1, MTSS1, CARM1, ZNF778,
ANKHD1, IL4I1, IL4R, SMPD1, TGOLN2, CPT1A, SLC35F4, IL5RA, UBA2, HOXB3, USP43, AOAH, RHOBTB2, MAPK12, BPTF, MAN1C1, NSD1, MGMT, DRC3, AGL, OTX2, LZIC, HTR3A, EIF3L, TGM1,
PTGES3L-AARSD1, LPAR4, SPP1, PPP1R3F, DOK3, ABCC8, IL17RB, CHPF2, TP53BP2, MYCBP2, SLITRK5, MTMR3, MCUR1, TMEFF1, EIF2D, HNRNPH3, PPFIA3, PI4KA, SAXO2, PCGF1, ARHGAP32, TMOD3, KCTD9, CCDC148, SPRR2G,
KLHDC7A, AUNIP, POLQ, ZNF318, POMT1, NAA16, ALDH3A2, CACNA1A, CYP1B1, STXBP5L, ZNF644, MYO9B, PIK3CG, MSTO1, ACKR5, CAPN10, GRIK3, PCDHA13, CRLF3, TMEM179B, RANBP2, SFXN2, PRIMA1, RNF175, CEP97,
NFE2, MRPS7, CSK, STXBP5, TCEA1, BCAP31, NACAD, ADAMTS13, ICE1, BAZ1A, PAQR8, SPAG9, MCRS1, IRF3, ATP5F1A, MGAM, LMBRD2, CSAD, FHOD3, JSRP1, ORAI3, LOXHD1, MMRN2, BICRAL, ACTN4,
DDX39B, AGAP2, ITM2C, RILPL2, ZMAT5, RBM4B, ANKRD13A, CRHR2, LRRC8B, DEPDC5, C1RL, ECH1, KIF1A, TMEM63B, VRTN, C2CD3, PPP4C, WHAMM, ELFN2, LRRK1, KIF4B, MAP3K9, ANO4, FBXW9, EXOSC10,
CDH5, EME2, WNT10A, CCDC57, C5, CAMK2B, FGF21, CTSO, ARL3, PELP1, RAPGEF3, A2M, RRP1B, MIEF2, RPL22, ATP6V1G2, HTR5A, MEX3B, PCDHA6, MAZ, ALDH3B2, SLC6A9, CDCA8, ADCY4, PHYHD1,
IL12RB1, KHDC4, CA11, FGL2, GIGYF1, FIGNL1, CAPN15, ENTREP2, MCOLN2, EHD2, MAPKAP1, ARHGEF11, NKX2-8, SARDH, ZNF462, GCNT3, TP53, CXCL13, CMTM3, PSME2, KIF13B, GLI1, EPB42, NDUFS5, ZNF607,
PGAP6, ZNF317, DACT1, RNF17, SNX33, ZNF500, BRCA2, POF1B, SLC4A7, DNAH2, IGSF9, IFT74, ANKRD17, ANK1, KCNC1, AFAP1L2, FBXL12, RPAP1, ASH1L, TBL1X, PCDHB10, ADD1, RFX1, GPR156, NDST1,
MICB, KLHL36, SND1, PRR14L, GJB5, PHTF1, SLC9A4, DENND1C, WBP1, NAPRT, NUB1, IFI35, FAM133B, SPG11, MOV10L1, PCDH10, CPVL, CTSZ, GIGYF2, LTA, JMJD8, LDHA, PIK3CB, PCDHB6, ZNF765,
DNASE2, FLCN, HPGD, PTPRU, JAK3, RFTN2, CLCN7, PNN, AADACL2, S1PR5, SLC5A1, RPAP2, COL12A1, PIGC, SUPV3L1, TMPRSS15, CLASP2, SH3D19, SCML4, MPI, EFNA4, SAP30L, TESK2, WDR27, LPP,
MYO18A, USP20, OCRL, PLEKHA3, PIK3R4, PPIB, GRAMD1A, VSTM2B, NEK4, IL4, NUDT18, CHEK2, UIMC1, ULBP2, PHB2, CUL1, GORAB, INMT, RPS4Y1, SETDB1, ZKSCAN1, GCNA, PDCD11, CELSR3, DIPK1B,
KIF17, GTF3C2, SDF2, IKZF1, ZNF486, PALD1, LONP1, FAM169BP, SYT6, CTIF, PSTPIP1, PXDNL, LMTK2, DNAJC1, PDSS1, MCM7, TONSL, STIL, CDH24, RAD51C, VPS53, TTYH1, ITGAL, PLVAP, REPS1,
TRIML1, TSEN34, KATNIP, ENTPD6, CELF1, SPHK1, DICER1, GDF3, RREB1, ZBTB48, MSH5, CDAN1, NYAP2, DSP, DSCAM, SEL1L, MUS81, ASXL3, QARS, PIK3AP1, STAT6, MYCBPAP, COL16A1, MAP1LC3A, ASF1B,
IQCF1, TACC2, BEST2, NSUN4, PCDHB2, RPS5, ZNF592, BMAL1, DHX9, MTX1, KCNMA1, PSMG4, ADAMTSL4, LGALS12, ME2, SNAPC4, SPOCD1, RBM47, MTCL2, CHCHD10, GUSB, AIM2, SLC29A1, CYP3A7, F7,
UGCG, RP1, ANO9, CHERP, C8A, SLC2A5, NMT1, TIMELESS, POU2AF1, OR4S2, PLCB2, HAL, PCDHA1, USP30, DMPK, DUSP19, LRP4, HOXD13, DOCK7, SCAMP4, DRC1, HAGH, RPS12, FHOD1, ACSF3,
AP3B1, VAC14, MMACHC, GALNT7, PCDHB5, OPTN, PAX7, DHX38, DEGS2, HCN4, PRDM11, LOXL2, AGBL2, SLC10A1, DDX49, MYO15A, CTPS2, MED12L, UTP4, VAT1, ITGB1, UBQLN4, CEP95, SERPINF1, MYO1A,
TUBB8, ORC1, KMT2C, NIPAL4, UBL7, CALR, MYL5, ITIH3, ADAP2, BOK, GPX5, OR5M3, HMCN1, ANAPC5, ANO8, VPS37B, DNAH8, NRP1, GRTP1, AKAP11, P3H3, YLPM1, MCM3, CNKSR3, TRPC4AP,
NOD2, LGALS3BP, MLH3, CLEC4G, SLTM, NRBP1, RND2, CYP2D6, NFS1, MARCO, NUP210, XRCC6, VPS13B, DIAPH3, CTNNBL1, DNAJA4, TNFAIP6, ARHGAP27, DOCK6, PALB2, ZC3H7B, TNK2, CNOT12, CD74, CMTR1,
OR52M1, TRPV5, STK36, KLHDC3, FHIP2B, GHRL, ZCCHC12, SPAG17, SSTR3, ADAD2, SQLE, ANAPC2, COL6A6, EP400, VASH1, JARID2, ATP9B, PRX, RABGAP1L, LIMCH1, DIP2A, DOCK10, AP3B2, SART1, MKI67,
ZGLP1, AFF3, PSD4, SUCNR1, ARNT, ZNF512, UTP20, CSRP1, MAST4, MUC5B, GPR153, EMILIN1, PDILT, CCDC14, ANXA2, TOB2, OAS3, NCBP1, PGAM2, DNAH3, USP5, HLA-DOA, ADCY9, VWA3A, OTUB1,
LRRC41, MCMBP, FBXL6, GPR158, ACP3, SMARCD1, USH1G, SLC43A3, PAPOLB, ZNF267, LAMA4, SCAI, KRTAP10-2, CD27, FEM1B, TMCC2, KIR3DL1, PROCA1, GLI3, URB1, ANGPTL2, BCL2, HTT, TECR, MYH7B,
SPEF1, FAM53C, TAF1B, SLC16A6, LMTK3, TLN2, HMGXB3, PXDN, SEC24D, RGS19, THAP1, LRRC71, SLC4A3, ESCO2, RPP21, NBR1, BICD1, PTGR1, SYT3, ZNF672, RAPGEF2, DRG2, GLYR1, IFT38, TRIM10,
KLK13, SLC30A3, TM9SF1, NKX2-6, GRM2, MVK, ZBTB25, RUVBL2, AIRE, ASPRV1, OR8B3, ASAP3, DDX12P, VBP1, KLHDC8B, RAC3, ISLR, LMOD1, ANXA9, MTR, PSMD2, BCAR3, TMED1, WNT9B, MTF2,
ARHGAP9, PPAN-P2RY11, DIXDC1, WDTC1, WBP2, MLLT1, TSPAN31, SMAD3, CDC7, NOP53, UBE2M, ULK3, GAB1, DCST2, TMEM132D, OR4A5, FDPS, FOLR3, SLC1A3, KDM4D, SASH1, GNAO1, PTPRCAP, DMBT1, GOLGB1,
MND1, TAT, ZNF385D, BTAF1, BMF, ERMP1, CSE1L, SPECC1, TBC1D10B, SETX, MXRA5, KCTD18, WWC3, IL6ST, IP6K2, TMED3, TEX15, SYNGR4, ANKRD55, STAC2, LRRC59, DONSON, TPM4, CIP2A, RNF148,
CLN6, COG4, OGT, DET1, RNF31, OTOA, B4GALT3, HDC, SKIC2, PHAX, ARPP21, LRP1B, BSPRY, P2RY11, ATP6V0C, NPTX1, DDX60L, SPHKAP, TMC1, ERRFI1, CD248, GPR173, NISCH, EHHADH, MYBBP1A,
PJVK, ZNF688, PGLS, KIF1C, SH3RF1, DOCK8, ZNF335, CDK7, TOX3, SHB, PTX4, MATCAP1, ILF2, ATP5MC1, FGF23, PRR21, IFT140, GPR148, DTNB, FOXA2, OR7D4, SH3BP5, LETMD1, VASP, C1R,
ACP4, AP2A2, OR6B2, MICALL2, SLC18A2, LTK, CHST14, AMDHD2, UGT1A4, MYH3, GNAT1, FAM76A, CARD10, SH2B1, B4GALNT2, BCL7A, FGFR3, CDK11B, CNKSR1, PTGR2, PTGDR, ROBO4, IQSEC2, CES1, TMEM145,
LRRC23, NCOR2, SEC14L4, GTF2I, CHRNA3, PSME3IP1, SYT2, IFI6, GART, SYNJ2, MTFMT, SLC48A1, CD22, PDCL, CES2, NAGA, USP50, UBASH3A, CHST1, ADCY8, TMEM123, FABP7, TSPYL6, MMRN1, OXSR1,
NES, MARK2, ASB2, IQCC, ADRA1B, UBA7, UAP1, SPOCK3, DCP1A, PRR14, HTRA2, SPDYE1, FURIN, PTPRT, PEMT, GRK2, PGAP3, PLD2, ROR1, ZNF529, RAB11FIP5, ODF1, ADA, KRT13, PARM1,
PRRC2C, ZFAND2B, C1GALT1C1, POLG, TRPV1, AQP11, KDM2B, DUS2, DAAM2, WDFY4, NIBAN1, PDHA1, GSE1, MAST1, GNAS, IRF4, CTSA, APBB2, ADAM23, MMAA, ZMIZ1, ORMDL3, SHMT1, WDR87, NTMT1,
UFC1, SNAPIN, GPHA2, RPS19BP1, PRPF8, HECW1, TLR9, PLA2R1, TRIOBP, SMAP2, DDX5, RBM44, CLU, HACD3, ZNF227, SLC39A1, GSDMA, CDK5, IFRD2, TM9SF4, SMG5, SRP54, IL18, ITSN1, ANKMY2,
ENTPD7, BRS3, LIMK1, HSD11B2, SRSF4, PPM1G, R3HDML, RPS6KL1, CFLAR, KYAT1, LRP10, ZFP37, RFX5, MFAP4, GCDH, DNER, SYNGR2, TRPT1, SEC61B, CORO6, AKAP9, MAGED2, KIAA0319, WDR90, GNL3,
DAXX, A2ML1, ASPNAT, CCDC112, MYO1D, HSPB2, BDH1, SLC30A5, ZNF384, BTN3A3, POTEE, LY75, PWP2, ZSCAN32, NUFIP2, CTU1, AKAP6, MAST3, NRCAM, ASIC2, CASP10, DHX16, CPPED1, TIMP1, RB1,
KCNK9, CCT7, COL25A1, KCNH1, E2F7, SLC17A7, SLC17A8, CAPN1, TRANK1, TMEM184C, USP10, GHSR, EXOC3, GEMIN5, TULP2, APC, RFXANK, CREB3L1, B3GNT1, H3C10, VAV2, GPRC5A, OR2W3, BIN3, CCT3,
ZC3H11A, SNX25, EIF3G, LRWD1, C1S, ADGRG1, TESK1, FEM1A, CES5A, CAMKK2, SPNS3, SCARB1, UGT1A9, MAS1L, CGNL1, R3HDM2, KCNQ3, PITPNM1, DNMT3B, COG3, RBM12, CHST12, SMG9, PRKAG3, HCN3,
P2RY2, ITFG1, OTOL1, CAMSAP1, TSC22D4, CHAMP1, MICAL2, BMP10, CORO1B, ZNF705G, PLEKHH1, POM121C, NECAP1, TAS2R14, CNTROB, ZPLD1, SIKE1, MBTPS1, PORCN, ATXN1, ZNF57, RNASEH2A, ERCC6, SDR16C5, PPP1R16A,
UNK, ACY1, ICAM1, DUSP7, PCNT, STRA6, ZNF304, FLYWCH1, SSH3, PPP1R12A, ZMYND19, HIGD2B, POTED, KLRK1, MORN1, NXF5, NLRP4, ATP11A, TRPM8, SF3A1, ALKBH7, BRF1, LEKR1, MUC16, FCSK,
PRICKLE3, SPI1, EGR3, MCF2, CYP2W1, SUMO3, CARNS1, CARS2, HAUS4, LRCH4, ADORA2A, TBC1D4, TMEM39B, CS, PRSS8, CCNL2, ZNF525, PHF1, CLDN19, MPZL3, LRP5, UXS1, SLC13A4, PLOD3, WFDC10B,
TFE3, SLC52A2, MST1, ACSM1, PRIMPOL, SAP30BP, KEAP1, CEP131, GSS, HEPHL1, SEC31B, PKNOX1, CCDC97, CDH11, NEO1, TLCD3B, ATP2A1, INTS11, MZF1, KAT2A, CERS1, ARHGAP30, SRP68, PIGV, KCNA10,
ETAA1, RPP30, DGKD, EP300, POR, WWOX, SALL2, ADCY10, GRHL2, LRRC18, ZP1, LDLR, FLOT1, RPS9, CCL23, CDK3, SEPTIN1, CHD5, ZNF274, DYNC1H1, PAK2, RABGGTA, OR6C65, HLCS, TNNI3,
PTPRN2, SCRT1, EXOSC1, PYHIN1, RPL29, CADPS, EXOSC2, DAB1, KRT73, CATSPERD, MUC6, ITGB7, ANKRD13D, ZNF440, NOTCH1, RWDD1, AVPR1A, GRIN2A, CRAMP1, STRIP1, LRRC8A, NPLOC4, CCDC154, TPTE, MB21D2,
FNIP2, MAP4K4, KRIT1, CCDC116, OR6N2, ROM1, SEMA4C, MAGI3, ESPNL, CYP4B1, TRAF3IP3, ZNF70, EEF1G, TCTN3, TMEM270, CDRT15L2, ZNF878, ALYREF, XKR6, CDC34, PDE9A, SSH2, PLCH1, PHKG1, SNX30,
TFRC, ZNF106, DENND3, KIF27, TSGA10, OTOG, MLXIP, PER1, SEPTIN5, ATP8B4, PDZD7, PPP3CA, ACTN2, JAML, SLC41A1, PSG9, ZNF513, PRIM1, PASK, PKD1L2, CPNE2, ERO1A, RAMAC, MYBPC2, ICAM5
